# glucagon-like peptide 1 receptor activity (GO:0044508)

Organism: Homo sapiens
Source: miEAA, GO Annotations indirect mature

microRNAs (26):
hsa-miR-1265, hsa-miR-204-5p, hsa-miR-211-5p, hsa-miR-297, hsa-miR-3171, hsa-miR-3657, hsa-miR-3667-3p, hsa-miR-4292, hsa-miR-4308, hsa-miR-4433b-5p, hsa-miR-4646-3p, hsa-miR-4669, hsa-miR-4755-5p, hsa-miR-4780, hsa-miR-5006-3p, hsa-miR-5088-3p, hsa-miR-511-3p, hsa-miR-567, hsa-miR-574-5p, hsa-miR-6165, hsa-miR-623, hsa-miR-6734-3p, hsa-miR-6780b-3p, hsa-miR-6791-5p, hsa-miR-6867-5p,
hsa-miR-6868-3p
